positive regulation of neuron maturation
Homo sapiens, miEAA, miRPathDB GO Biological process mature

microRNAs (5):
- hsa-miR-125a-5p
- hsa-miR-196b-5p
- hsa-miR-215-5p
- hsa-miR-224-5p
- hsa-miR-29a-3p
